Organism: Caenorhabditis elegans
Source: WormBase development annotations

Genes expressed at this stage: WBPaper00040986 (56):
cdc-5L, C50F7.5, rbm-26, gadr-1, nhr-49, glp-1, pal-1, sup-37, dhhc-10, ceh-43, lsy-27, tps-2, ceh-6, R144.3, moe-3, elt-1, alr-1, dsl-1, swsn-7, cnd-1, F21D5.9, ceh-41, mnm-2, ceh-21, unc-130,
ama-1, lin-39, egl-5, sdz-28, pgp-3, tbx-8, lin-26, nhr-171, cep-1, mab-5, nfyb-1, saeg-2, rad-54.L2, C25D7.10, myrf-2, fkh-4, madf-10, nhr-25, elt-6, eor-1, nhr-23, ceh-16, ttx-3, pha-4, die-1,
egl-27, zip-8, nhr-69, attf-4, nhr-68, ges-1

Life stage: 395 min post first-cleavage Ce
The time period encompassing the 395th minute post first cleavage at 20 Centigrade with respect to Sulston's lineage tree.
Identifier: WBls:0000506
Parent terms: is a occurrent; is a C. elegans life stage occurring during comma embryo; part of comma embryo Ce
